GO term: somatic stem cell division
Species: Rattus norvegicus
Database: Gene Ontology annotations
Description: The self-renewing division of a somatic stem cell, a stem cell that can give rise to cell types of the body other than those of the germ-line.
Identifier: GO:0048103
Synonyms: somatic stem cell renewal
Parent terms: is a stem cell division
Child terms with annotated genes: neuronal stem cell division (3)
Aspect: biological process
Evidence codes: IEA electronic annotation; ISO sequence orthology; ISS sequence or structural similarity

Genes annotated directly (3):
- Cdkn2a (cyclin-dependent kinase inhibitor 2A): involved in, ISO
- Tgfb2 (transforming growth factor, beta 2): involved in, ISS; ISO
- Zfp36l2 (zinc finger protein 36, C3H type-like 2): involved in, IEA; ISO

Genes annotated directly: acts upstream of or within, ISO (8):
- Wnt3a (Wnt family member 3A)
- Fubp1 (far upstream element binding protein 1)
- Wnt7a (Wnt family member 7A)
- Vangl2 (VANGL planar cell polarity protein 2)
- Fzd7 (frizzled class receptor 7)
- Notch1 (notch receptor 1)
- Hoxb4 (homeo box B4)
- Bmi1 (BMI1 proto-oncogene, polycomb ring finger)

Further genes annotated to more specific terms (3):
Pofut3, Ulk4, Fut9
